Organism: Homo sapiens
Source: ChEA3 tissue library, heart
Content: genes co-expressed with the factor in samples of this tissue

Co-expressed genes (300):
ZNF26, SLC60A2, ZNF562, SENP7, ZNF99, BDP1, CENPC, ATAD2B, ZNF254, CDKAL1, CNKSR3, ANKRD36, UTRN, SAG, BIRC6, CEP350, PYGO1, REV3L, XRCC2, ZNF678, RP11-536C10.3, GPSM2, SMAD2, MBD5, ZNF141,
AGO3, SPATA6L, GYG2P1, BLTP1, PDS5B, TBC1D32, ANKRD36C, ZNF644, ZNF430, LRP6, ZBTB8B, ASB3, TCEANC2, CNTLN, SMG1P3, TUT4, RALGAPA1P1, ZNF451, ZBED6, LATS1, FAT4, TMEM212, JMJD1C, HELB, ZNF431,
DNAH7, HTN3, ZNF782, ZFP14, AL023806.1, EFCAB6, ZNF788P, ICE2, ZNF594, ZNF268, NRIP1, RAPGEF6, RP11-474L11.5, CEP192, ZNF483, POU5F2, ZNF37BP, TNRC6B, EPPIN, WDFY3, MYO9A, ZNF426, MLH3, NPFFR1, ATM,
ERCC6L2, ZNF776, ZNF519, PDE6A, N4BP2, ZNF708, LRRC57, ZNF250, AKAP5, CCDC122, STK3, LRRTM2, RP11-1264N5.1, ZNF107, VAV3, ZNF492, PCDH9, ZNF557, SETX, MPHOSPH9, RANBP2, ZNF445, ZNF527, ZBTB10, MRPL42,
ARFGEF1, ZNF81, ZNF660, ESCO2, KLF12, SP4, KMT2C, RP11-169L17.3, SLC16A10, CNTRL, SMAD5, NOL9, PUS7L, SHISA9, FAM111B, FAM135A, ZFYVE16, ZNF551, ZNF543, SCAF8, ZKSCAN3, AC092881.1, CSMD3, AC073052.1, FAM227A,
RAD51B, ARID2, ZNF714, KLRD1, CCDC144BP, FAT1, C6orf163, ATF7IP, ZNF737, SYNE2, PGBD2, LIN54, RFX3, ZNF85, CCDC88A, GPALPP1, PCM1, HECTD1, KYNU, CEP43, ZC3H11D, CHD2, HNRNPA1P54, PPP1R9A, MKLN1,
BTBD7, MDM4, RP11-437B10.1, C8orf44, ZNF43, ZBTB44, VPS13B, PTBP2, CCDC30, ZBTB8A, CHD9, GDAP2, INSYN2A, LINC02898, C3orf70, SETD2, TAS2R19, UBN2, PTPRG, ZNF91, RBL1, ZNF595, ZNF780A, SCAF11, MTRFR,
ZNF460, SHOC1, GPR82, ZNF407, LIFR, PHC3, USP8, INTU, KIAA0825, ZNF736, TRMT10B, KRABD5, ADGRL3, SRFBP1, SLC3A1, TMEM213, MACF1, TBL1XR1, RAPGEF2, PLCB1, RTTN, CLN5, RPL17P19, ATF2, INO80D,
STAG1, MEIOC, SMG1, TMPRSS4, SHPRH, TAS2R13, ZNF568, TAS2R30, ZNF721, ERVW-1, ZNF429, AC073333.1, GPATCH2, MRPS17P1, RBM26, ZNF518B, MED13, MIB1, ZNF772, PHIP, MTPAP, AKAP9, UTP20, ADAM32, SPICE1,
AC000367.1, PPP5D1P, ZBTB25, TASOR, APC, BMPR1A, MECOM, ZNF138, C4BPB, RALGAPA1, PEG3, ZNF805, NOPCHAP1, DDX6, DNAH6, RP11-213G2.3, RANBP17, DYNC2H1, ZNF559, SENP5, ANGEL2, EFHC1, HOOK3, ZNF17, GTF2F2P1,
CCDC144CP, GEN1, MTO1, CCDC169, SERPINA10, RICTOR, CHRNA7, RUFY3, ZNF681, MAP3K2, RIF1, ZSCAN30, ESCO1, GVQW1, DENND4C, SMC5, MLANA, TBC1D8B, ZDHHC15, ITK, SPEF2, USF3, LNPEP, ASH1L, RP11-631M6.3,
ZGRF1, BNIP3P37, TIGD1, MMS22L, PANK3, ZNF546, ZNF37A, ZMYM1, CEP162, AC006994.1, ZNF587, LPP, TTC21B, DGKH, DACH1, SMG1P1, GS1-124K5.2, CYB5R5, RP11-455G16.1, CREG2, N4BP2L2, CRYBG3, TRPM7, NBAS, DICER1

Transcription factor: ZNF726 (zinc finger protein 726)
